Organism: Homo sapiens
Source: Enrichr library Jensen DISEASES
Set type: genes associated with a disease
Resource: http://diseases.jensenlab.org/

Genes (44):
- CD4 (CD4 molecule)
- CD40LG (CD40 ligand)
- CXCL8 (C-X-C motif chemokine ligand 8)
- CCL3 (C-C motif chemokine ligand 3)
- MNX1 (motor neuron and pancreas homeobox 1)
- IRAK4 (interleukin 1 receptor associated kinase 4)
- ENO2 (enolase 2)
- IRF6 (interferon regulatory factor 6)
- CD79A (CD79a molecule)
- CADM1 (cell adhesion molecule 1)
- CCL2 (C-C motif chemokine ligand 2)
- PTGDS (prostaglandin D2 synthase)
- SUMF2 (sulfatase modifying factor 2)
- IL6 (interleukin 6)
- MYD88 (MYD88 innate immune signal transduction adaptor)
- DPEP1 (dipeptidase 1)
- PRF1 (perforin 1)
- C6 (complement C6)
- CRP (C-reactive protein)
- IL10 (interleukin 10)
- IL1B (interleukin 1 beta)
- C3 (complement C3)
- C7 (complement C7)
- SAMM50 (SAMM50 sorting and assembly machinery component)
- MMP9 (matrix metallopeptidase 9)
- CCL5 (C-C motif chemokine ligand 5)
- NLRP3 (NLR family pyrin domain containing 3)
- HTRA3 (HtrA serine peptidase 3)
- IFNG (interferon gamma)
- BAMBI (BMP and activin membrane bound inhibitor)
- S100B (S100 calcium binding protein B)
- POMC (proopiomelanocortin)
- TLR2 (toll like receptor 2)
- AVP (arginine vasopressin)
- HSF4 (heat shock transcription factor 4)
- TF (transferrin)
- MRGPRD (MAS related GPR family member D)
- BTNL2 (butyrophilin like 2)
- ALB (albumin)
- TNF (tumor necrosis factor)
- TLR4 (toll like receptor 4)
- CFP (complement factor properdin)
- CD8A (CD8 subunit alpha)
- DENND2B (DENN domain containing 2B)

Gene list: Meningitis
